N-acetylneuraminate catabolic process
Escherichia coli K-12, Gene Ontology annotations

The chemical reactions and pathways resulting in the breakdown of N-acetylneuraminate, the anion of 5-(acetylamino)-3,5-dideoxy-D-glycero-D-galacto-non-3-ulosonic acid.

Identifier: GO:0019262
Synonyms: N-acetylneuraminate breakdown; N-acetylneuraminate catabolism; N-acetylneuraminate degradation
Parent terms: is a N-acetylneuraminate metabolic process; is a amino sugar catabolic process; is a carboxylic acid catabolic process
Aspect: biological process
Evidence codes: IBA biological aspect of ancestor; IEA electronic annotation; IMP mutant phenotype

Genes annotated directly (10):
- nanE (putative N-acetylmannosamine-6-phosphate 2-epimerase): involved in, IMP PMID:23848303; IBA; IEA
- nagB (glucosamine-6-phosphate deaminase): acts upstream of or within, IMP PMID:23848303 | involved in, IBA; IEA
- nanA (N-acetylneuraminate lyase): involved in, IMP PMID:3902799; IBA; IEA
- nanK (N-acetylmannosamine kinase): involved in, IMP PMID:23848303; IEA; IBA
- nanM (N-acetylneuraminate mutarotase): involved in, IMP PMID:18063573
- nanY (2,7-anhydro-N-acetylneuraminate hydratase): acts upstream of or within, IMP PMID:31697432
- agaI (putative deaminase AgaI): involved in, IBA
- nagA (N-acetylglucosamine-6-phosphate deacetylase): acts upstream of or within, IMP PMID:23848303 | involved in, IEA
- yieK (putative glucosamine-6-phosphate deaminase YieK): involved in, IBA
- nanQ (N-acetylneuraminate anomerase): involved in, IMP PMID:33895133
